Compound: Z90308237
Species: Homo sapiens
Database: Probes & Drugs

Targets (6):
- F2 (coagulation factor II, thrombin): biochemical pActivity 6.22
- KLK14 (kallikrein related peptidase 14): biochemical pActivity 5.89
- PRSS1 (serine protease 1): biochemical pActivity 5.43
- KLK5 (kallikrein related peptidase 5): biochemical pActivity 6.0
- KLK7 (kallikrein related peptidase 7): biochemical pActivity 6.83
- CTSG (cathepsin G): biochemical pActivity 6.4
